GO term: inositol tetrakisphosphate kinase activity
Species: Mus musculus
Database: Gene Ontology annotations
Description: Catalysis of the reaction: inositol tetrakisphosphate + ATP = inositol pentakisphosphate + ADP.
Identifier: GO:0051765
Parent terms: is a phosphotransferase activity, alcohol group as acceptor; is a inositol phosphate kinase activity
Child terms with annotated genes: inositol-1,4,5,6-tetrakisphosphate 3-kinase activity (1); inositol-1,3,4,5-tetrakisphosphate 6-kinase activity (2); inositol-3,4,5,6-tetrakisphosphate 1-kinase activity (1); inositol-1,3,4,6-tetrakisphosphate 5-kinase activity (1)
Aspect: molecular function
Evidence codes: IBA biological aspect of ancestor

Genes annotated directly (1):
- Ipmk (inositol polyphosphate multikinase): enables, IBA

Further genes annotated to more specific terms (1):
Itpk1
